endocardium formation
Danio rerio, Gene Ontology annotations

Formation of the endocardium of the heart. The endocardium is an anatomical structure comprised of an endothelium and an extracellular matrix that forms the innermost layer of tissue of the heart, and lines the heart chambers.

Identifier: GO:0060214
Parent terms: is a anatomical structure formation involved in morphogenesis; part of endocardium morphogenesis
Aspect: biological process
Evidence codes: IMP mutant phenotype

Genes annotated directly (1):
- tal1 (T-cell acute lymphocytic leukemia 1): involved in, IMP PMID:17722983
